GO term: positive regulation of cell cycle G2/M phase transition
Species: Drosophila melanogaster
Database: Gene Ontology annotations
Description: Any signaling pathway that activates or increases the activity of a cell cycle cyclin-dependent protein kinase to modulate the switch from G2 phase to M phase of the cell cycle.
Identifier: GO:1902751
Synonyms: up regulation of cell cycle G2/M phase transition; up-regulation of cell cycle G2/M phase transition; upregulation of cell cycle G2/M phase transition
Parent terms: is a positive regulation of cell cycle phase transition; is a regulation of cell cycle G2/M phase transition
Regulates: positively regulates cell cycle G2/M phase transition
Child terms with annotated genes: positive regulation of G2/M transition of mitotic cell cycle (4); positive regulation of G2/MI transition of meiotic cell cycle (2)
Aspect: biological process
Evidence codes: IEA electronic annotation

Genes annotated directly (2):
- stg (string): involved in, IEA
- twe (twine): involved in, IEA

Further genes annotated to more specific terms (2):
- Abi (Abelson interacting protein)
- Myb (Myb oncogene-like)
